# response to transforming growth factor beta

Organism: Mus musculus
Source: miEAA, miRPathDB GO Biological process mature

microRNAs (2):
mmu-miR-582-3p, mmu-miR-127-3p
